# Partial Thromboplastin Time

Organism: Homo sapiens
Source: Harmonizome dataset dbGAP Gene-Trait Associations
Set type: trait
Association: gene-trait associations curated from genetic association studies
Measurement: genetic association by data aggregation from genome-wide association and other genetic association studies

The time required for the appearance of FIBRIN strands following the mixing of PLASMA with phospholipid platelet substitute (e.g., crude cephalins, soybean phosphatides). It is a test of the intrinsic pathway (factors VIII, IX, XI, and XII) and the common pathway (fibrinogen, prothrombin, factors V and X) of BLOOD COAGULATION. It is used as a screening test and to monitor HEPARIN therapy. (Experimental Factor Ontology, EFO_0004310)

Genes (2):
KNG1, HRG
